epidermis morphogenesis (GO:0048730)
Danio rerio, FishEnrichr library GO Biological Process GeneRIF Predicted zscore

Set type: genes predicted for the term from their co-expression with genes already linked to it

Genes (88):
- serpine1 (serpin peptidase inhibitor, clade E (nexin, plasminogen activator inhibitor type 1), member 1)
- col9a1b (collagen, type IX, alpha 1b)
- fbn3 (fibrillin 3)
- cad (carbamoyl-phosphate synthetase 2, aspartate transcarbamylase, and dihydroorotase)
- adgra2 (adhesion G protein-coupled receptor A2)
- klf6a (KLF transcription factor 6a)
- erbb2 (erb-b2 receptor tyrosine kinase 2)
- dusp6 (dual specificity phosphatase 6)
- ltbp3 (latent transforming growth factor beta binding protein 3)
- itgb1a (integrin subunit beta 1a)
- ctnna1 (catenin alpha 1)
- myh10 (myosin, heavy chain 10, non-muscle)
- gli2a (GLI family zinc finger 2a)
- serpinh1b (serpin peptidase inhibitor, clade H (heat shock protein 47), member 1b)
- hmcn2 (hemicentin 2)
- inppl1a (inositol polyphosphate phosphatase like 1a)
- mmp15b (matrix metallopeptidase 15b)
- ihhb (Indian hedgehog signaling molecule b)
- sec31a (SEC31 homolog A, COPII coat complex component)
- kremen1 (kringle containing transmembrane protein 1)
- vclb (vinculin b)
- hspg2 (heparan sulfate proteoglycan 2)
- smad1 (SMAD family member 1)
- wnt5b (wingless-type MMTV integration site family, member 5b)
- fgfr1a (fibroblast growth factor receptor 1a)
- igfbp3 (insulin like growth factor binding protein 3)
- myo1cb (myosin Ic, paralog b)
- slit3 (slit homolog 3 (Drosophila))
- col12a1b (collagen, type XII, alpha 1b)
- crabp2a (cellular retinoic acid binding protein 2, a)
- rasl11b (RAS-like, family 11, member B)
- cdon (cell adhesion associated, oncogene regulated)
- tgfb3 (transforming growth factor, beta 3)
- col18a1a (collagen type XVIII alpha 1 chain a)
- ajuba (ajuba LIM protein)
- rock2a (rho-associated, coiled-coil containing protein kinase 2a)
- ehd1b (EH domain containing 1b)
- aldh1a2 (aldehyde dehydrogenase 1 family, member A2)
- gli2b (GLI family zinc finger 2b)
- sdc2 (syndecan 2)
- abcc6a (ATP binding cassette subfamily C member 6a)
- prdm5 (PR domain containing 5)
- sulf1 (sulfatase 1)
- slc2a10 (solute carrier family 2 member 10)
- sema3d (sema domain, immunoglobulin domain (Ig), short basic domain, secreted, (semaphorin) 3D)
- creb3l2 (cAMP responsive element binding protein 3 like 2)
- net1 (neuroepithelial cell transforming 1)
- plxnb2a.1 (plexin b2a, tandem duplicate 1)
- mmp14b (matrix metallopeptidase 14b (membrane-inserted))
- wls (Wnt ligand secretion mediator)
- il6st (interleukin 6 cytokine family signal transduce)
- frem1b (Fras1 related extracellular matrix 1b)
- sparc (secreted protein, acidic, cysteine-rich (osteonectin))
- loxl3b (lysyl oxidase like 3b)
- bmp3 (bone morphogenetic protein 3)
- ccdc80 (coiled-coil domain containing 80)
- dysf (dysferlin, limb girdle muscular dystrophy 2B (autosomal recessive))
- pdgfra (platelet-derived growth factor receptor, alpha polypeptide)
- cav1 (caveolin 1)
- akt2 (AKT serine/threonine kinase 2)
- gpc4 (glypican 4)
- cemip2 (cell migration inducing hyaluronidase 2)
- col12a1a (collagen, type XII, alpha 1a)
- mmp14a (matrix metallopeptidase 14a (membrane-inserted))
- pkd2 (polycystic kidney disease 2)
- tp53bp2a (tumor protein p53 binding protein, 2a)
- mmp11b (matrix metallopeptidase 11b)
- plod1a (procollagen-lysine, 2-oxoglutarate 5-dioxygenase 1a)
- pard6gb (par-6 family cell polarity regulator gamma b)
- hapln1a (hyaluronan and proteoglycan link protein 1a)
- rnf213a (ring finger protein 213a)
- cdh2 (cadherin 2, type 1, N-cadherin (neuronal))
- amotl2a (angiomotin like 2a)
- septin9a (septin 9a)
- lamb1a (laminin subunit beta 1a)
- piezo1 (piezo type mechanosensitive ion channel component 1 (Er blood group))
- fermt2 (FERM domain containing kindlin 2)
- shhb (sonic hedgehog signaling molecule b)
- col1a1b (collagen, type I, alpha 1b)
- krt8 (keratin 8)
- fn1a (fibronectin 1a)
- mdka (midkine a)
- entpd5a (ectonucleoside triphosphate diphosphohydrolase 5a)
- sox9a (SRY-box transcription factor 9a)
- egf (epidermal growth factor)
- prpf8 (pre-mRNA processing factor 8)
- ackr3b (atypical chemokine receptor 3b)
- ephb4b (eph receptor B4b)
